Organism: Drosophila melanogaster
Source: FlyBase phenotype annotations (phenotypic class, or the anatomical structure affected)

Genes whose perturbation gives this phenotype (28):
- frtz (fritz): frtz<unspecified> (ectopic) PMID:15654087
- Su(dx) (Suppressor of deltex): Su(dx)<JD> (adult stage, ectopic) PMID:38785929
- Ser (Serrate): Ser<RX106> PMID:10357895
- Metatarsi-irregular (Metatarsi irregular): Metatarsi-irregular<1>
- fz (frizzled): fz<1> PMID:11973308; fz<21> (ectopic) PMID:23023003; fz<15> (ectopic) PMID:23023003; 6 more
- speck (speck): speck<MB02738> PMID:32709620; speck<31B> PMID:32709620; speck<35A> PMID:32709620
- Hr38 (Hormone receptor-like in 38): Hr38<02306>
- dsh (dishevelled): dsh<1> (ectopic) PMID:10357942; dsh<1> (ectopic) PMID:22736244; dsh<1> (ectopic) PMID:35542970
- bowl (brother of odd with entrails limited): bowl<1> (somatic clone) PMID:14597202
- nec (necrotic): nec<unspecified> PMID:10489372
- ovo (ovo): ovo<PL107> PMID:21527259; ovo<svb-R9> (somatic clone) PMID:21527259
- dve (defective proventriculus): dve<01738> (ectopic, somatic clone) PMID:17893729
- Sp1 (Sp1): Sp1<HR> PMID:27578786
- TfAP-2 (Transcription factor AP-2): TfAP-2<13> PMID:11262226; TfAP-2<5> PMID:11262226; TfAP-2<stummelbein> PMID:11262225; 18 more
- PhKgamma (Phosphorylase kinase gamma): PhKγ<e57> PMID:7808409; PhKγ<e32> PMID:7808409
- fj (four-jointed): fj<N7> PMID:11566858; fj<4> PMID:11566858; fj<2> PMID:11566858; 1 more
- frc (fringe connection): frc<unspecified> (somatic clone) PMID:11533660; frc<R29> PMID:11533661
- Spl (Splayed): Spl<ts>
- ss (spineless): ss<a63c>; ss<a53e>
- rumi (rumi): rumi<Δ26> PMID:21771811
- Sox15 (Sox box protein 15): Sox15<4AA> PMID:19232522
- Delta (delta): Delta<RevF10> PMID:10357895
- Taldo (Transaldolase): tal<S18> (somatic clone) PMID:21527259
- fng (fringe): fng<13> (cell non-autonomous, somatic clone) PMID:10357895; fng<13> (cell autonomous, somatic clone) PMID:10357895
- Su(H) (Suppressor of Hairless): Su(H)<2> (somatic clone) PMID:9806911
- pk (prickle): pk<sple-1> (ectopic) PMID:10485852; pk<sple-1> (ectopic) PMID:22736244
- N (Notch): N<55e11> (cell non-autonomous, somatic clone) PMID:10357895; N<l1N-ts1> PMID:25329825; N<55e11> (cell autonomous, somatic clone) PMID:10357895; 1 more
- dac (dachshund): dac<3> (somatic clone) PMID:11714676

Phenotype: leg joint
Articulation of the leg. There are four highly-articulated joints per leg that are involved in walking (Feng et al., 2020), and simple hinged joints between the tarsal segments (Held et al., 1986).
Identifier: FBbt:00004645
Synonyms: adult leg joint; leg articulation
Parent terms: is a articulation; part of leg
